Organism: Rattus norvegicus
Source: Gene Ontology annotations
Aspect: biological process
Evidence codes: ISO sequence orthology; ISS sequence or structural similarity

Genes annotated directly (2):
- Hoxa1 (homeobox A1): involved in, ISO
- Opn4 (opsin 4): involved in, ISS; ISO

GO term: optokinetic behavior
The behavior of an organism pertaining to movement of the eyes and of objects in the visual field, as in nystagmus.
Identifier: GO:0007634
Synonyms: optokinetic behaviour
Parent terms: is a visual behavior
